Caspase-8 deficiency
Homo sapiens, Enrichr library Rare Diseases GeneRIF Gene Lists

Set type: genes associated with a disease
Resource: https://www.ncbi.nlm.nih.gov/gene/about-generif

Genes (55):
- BCL2L11 (BCL2 like 11)
- BID (BH3 interacting domain death agonist)
- CASP10 (caspase 10)
- CASP3 (caspase 3)
- CASP8 (caspase 8)
- CASP9 (caspase 9)
- CD8A (CD8 subunit alpha)
- CD8B (CD8 subunit beta)
- CFLAR (CASP8 and FADD like apoptosis regulator)
- CR2 (complement C3d receptor 2)
- CREM (cAMP responsive element modulator)
- CTLA4 (cytotoxic T-lymphocyte associated protein 4)
- DNM1L (dynamin 1L)
- EOMES (eomesodermin)
- F5 (coagulation factor V)
- FADD (Fas associated via death domain)
- FAF1 (Fas associated factor 1)
- FAS (Fas cell surface death receptor)
- FASLG (Fas ligand)
- HLA-DQA1 (major histocompatibility complex, class II, DQ alpha 1)
- HLA-DQB1 (major histocompatibility complex, class II, DQ beta 1)
- HLA-DRB1 (major histocompatibility complex, class II, DR beta 1)
- IL10 (interleukin 10)
- IL17A (interleukin 17A)
- IL17F (interleukin 17F)
- JAK1 (Janus kinase 1)
- KRAS (KRas proto-oncogene, GTPase)
- LRBA (LPS responsive beige-like anchor protein)
- MIR146A (microRNA 146a)
- MIR21 (microRNA 21)
- MMP9 (matrix metallopeptidase 9)
- MTHFR (methylenetetrahydrofolate reductase)
- MTOR (mechanistic target of rapamycin kinase)
- NFKB1 (nuclear factor kappa B subunit 1)
- NRAS (NRAS proto-oncogene, GTPase)
- PRF1 (perforin 1)
- PRKCD (protein kinase C delta)
- PYCARD (PYD and CARD domain containing)
- RELA (RELA proto-oncogene, NF-kB subunit)
- RIPK3 (receptor interacting serine/threonine kinase 3)
- SERPING1 (serpin family G member 1)
- SH2D1A (SH2 domain containing 1A)
- SPP1 (secreted phosphoprotein 1)
- STAT3 (signal transducer and activator of transcription 3)
- STAT5B (signal transducer and activator of transcription 5B)
- SUMO1 (small ubiquitin like modifier 1)
- SUMO2 (small ubiquitin like modifier 2)
- TCN1 (transcobalamin 1)
- TIMP1 (TIMP metallopeptidase inhibitor 1)
- TNFAIP3 (TNF alpha induced protein 3)
- TNFRSF13B (TNF receptor superfamily member 13B)
- TNFSF13B (TNF superfamily member 13b)
- UNC13D (unc-13 homolog D)
- WAS (WASP actin nucleation promoting factor)
- XIAP (X-linked inhibitor of apoptosis)
